GO term: blood vessel endothelial cell proliferation involved in sprouting angiogenesis
Species: Bos taurus
Database: Gene Ontology annotations
Description: The multiplication or reproduction of blood vessel endothelial cells, resulting in the expansion of a cell population contributing to sprouting angiogenesis.
Identifier: GO:0002043
Parent terms: is a endothelial cell proliferation; part of sprouting angiogenesis
Aspect: biological process
Evidence codes: IBA biological aspect of ancestor; IEA electronic annotation; ISS sequence or structural similarity

Genes annotated directly (3):
- NRARP (NOTCH regulated ankyrin repeat protein): involved in, IBA
- ITGB1BP1 (integrin subunit beta 1 binding protein 1): involved in, ISS
- BMP4 (bone morphogenetic protein 4): involved in, IEA; ISS
